Gene set: sweat
Species: Homo sapiens
Database: Harmonizome dataset GeneRIF Biological Term Annotations
Set type: biological term
Association: gene-biological term associations from literature-supported statements describing functions of genes
Measurement: association by literature curation

Genes (34):
- ABCB1 (ATP binding cassette subfamily B member 1)
- AQP5 (aquaporin 5)
- ATP7B (ATPase copper transporting beta)
- CEACAM5 (CEA cell adhesion molecule 5)
- CFTR (CF transmembrane conductance regulator)
- CHGA (chromogranin A)
- CNR1 (cannabinoid receptor 1)
- CNR2 (cannabinoid receptor 2)
- CTSD (cathepsin D)
- CYP26A1 (cytochrome P450 family 26 subfamily A member 1)
- DCD (dermcidin)
- EDA (ectodysplasin A)
- EGF (epidermal growth factor)
- EGFR (epidermal growth factor receptor)
- F2RL1 (F2R like trypsin receptor 1)
- GAL (galanin and GMAP prepropeptide)
- GSK3B (glycogen synthase kinase 3 beta)
- HGF (hepatocyte growth factor)
- HSD11B2 (hydroxysteroid 11-beta dehydrogenase 2)
- IL31 (interleukin 31)
- KLK14 (kallikrein related peptidase 14)
- KLK8 (kallikrein related peptidase 8)
- KRT14 (keratin 14)
- KRT18 (keratin 18)
- KRT19 (keratin 19)
- KRT7 (keratin 7)
- KRT77 (keratin 77)
- KRT8 (keratin 8)
- MKI67 (marker of proliferation Ki-67)
- MUC1 (mucin 1, cell surface associated)
- NEWENTRY
- SCNN1A (sodium channel epithelial 1 subunit alpha)
- TP63 (tumor protein p63)
- VIP (vasoactive intestinal peptide)
